Set: Loose anagen hair syndrome
Species: Homo sapiens
Database: Enrichr library Rare Diseases AutoRIF Gene Lists
Set type: genes associated with a disease
Resource: https://amp.pharm.mssm.edu/geneshot/

Genes (32):
- ACR (acrosin)
- BRAF (B-Raf proto-oncogene, serine/threonine kinase)
- CBL (Cbl proto-oncogene)
- CHAT (choline O-acetyltransferase)
- DSC1 (desmocollin 1)
- DSG1 (desmoglein 1)
- EGF (epidermal growth factor)
- ERBIN (erbb2 interacting protein)
- FH (fumarate hydratase)
- HRAS (HRas proto-oncogene, GTPase)
- IGF1 (insulin like growth factor 1)
- IL1B (interleukin 1 beta)
- IL6 (interleukin 6)
- JAK2 (Janus kinase 2)
- KRAS (KRas proto-oncogene, GTPase)
- KRT14 (keratin 14)
- KRT15 (keratin 15)
- MAP2K1 (mitogen-activated protein kinase kinase 1)
- MAP2K2 (mitogen-activated protein kinase kinase 2)
- MARCO (macrophage receptor with collagenous structure)
- NF1 (neurofibromin 1)
- NRAS (NRAS proto-oncogene, GTPase)
- PPP1CB (protein phosphatase 1 catalytic subunit beta)
- PTPN11 (protein tyrosine phosphatase non-receptor type 11)
- RAF1 (Raf-1 proto-oncogene, serine/threonine kinase)
- SCAI (suppressor of cancer cell invasion)
- SHOC2 (SHOC2 leucine rich repeat scaffold protein)
- SLC26A2 (solute carrier family 26 member 2)
- SLITRK1 (SLIT and NTRK like family member 1)
- SOS1 (SOS Ras/Rac guanine nucleotide exchange factor 1)
- SPRED1 (sprouty related EVH1 domain containing 1)
- TNF (tumor necrosis factor)
